Structure: somite 10 dermomyotome
Species: Mus musculus
Database: Alliance of Genome Resources curated wild-type expression
Identifier: EMAPA:16429
Parent terms: part of somite 10; part of trunk dermomyotome
Aspect: anatomical structure

Genes expressed here (2):
- Myog (myogenin): (TS15, immunohistochemistry) PMID:7929574
- Myf5 (myogenic factor 5): (TS15, immunohistochemistry) PMID:7929574
